abnormality of the nasal mucosa
Homo sapiens, Harmonizome dataset HPO Gene-Disease Associations

Link: http://compbio.charite.de/hpoweb/showterm?id=HP:0000433
Set type: phenotype
Association: gene-phenotype associations by mapping disease genes to disease phenotypes
Measurement: association by data aggregation

Genes (13):
ACVRL1, DNAAF11, DNAAF3, DNAI1, ECM1, ENG, HYDIN, STK11, TAP1, TAP2, TAPBP, TBX21, ZMYND10
